Organism: Homo sapiens
Source: Harmonizome dataset Pathway Commons Protein-Protein Interactions
Set type: interacting protein
Association: protein-protein associations from low-throughput or high-throughput protein-protein interaction data
Measurement: association by data aggregation

Genes (1151):
AAK1 AAMP ABCA1 ABCA9 ABCB1 ABCC5 ABCD3 ABRA ACACA ACACB ACAT1 ACOT8 ACOX1 ACTA2 ACTB ACTBL2 ACTC1 ACTL6A ACTN4 ADAMTS20 ADNP AGK AGL AGO1 AGO2
AGPAT1 AGRN AHCY AHNAK AHNAK2 AHSA1 AIFM1 AIFM2 AIMP1 AIMP2 AJAP1 ALB ALDH3A2 ALDH4A1 ALPK3 ALYREF AMPD1 ANK2 ANKFY1 ANLN ANP32A ANXA1 ANXA2 AP2A1 AP2B1
AP2M1 AP4B1 APOB APOD ARFGAP1 ARFGEF2 ARG2 ARID4B ARID5B ASAH1 ASNS ATAD3C ATG13 ATG16L1 ATG3 ATG4B ATG7 ATM ATP1A2 ATP2A2 ATP5F1A ATP5F1B ATP5F1C ATP5PO ATP6V1D
ATP6V1G2 AURKA AURKB AZGP1 AZI2 BAG4 BAHCC1 BCAP31 BCAS2 BCKDHA BCL2L2-PABPN1 BICRA BLMH BMI1 BMP2K BPTF BRD10 BRIX1 BRWD1 BUB1 BUD13 C18orf32 C1QBP C4A C8orf33
CACNA1G CAD CALCOCO2 CALD1 CALR CAMK1D CAMK2D CAMK2G CAMKK2 CANX CAPRIN1 CAPZB CARM1 CASP14 CAT CAVIN1 CAVIN3 CBFB CBR1 CBR3 CBS CCM2L CCNT1 CCT2 CCT3
CCT4 CCT6A CCT7 CDC26 CDC42EP1 CDC5L CDK3 CDK5RAP2 CDSN CDV3 CENPV CEP170 CEP55 CFAP91 CFL1 CHAF1B CHD4 CHLSN CHMP2A CHTOP CKAP4 CKB CLEC11A CLSTN1 CLTC
CLTCL1 CNN3 CNOT11 CNOT4 CNTN5 COA6 COL8A1 COPA COPB1 COPB2 COPE COXFA4 CPNE7 CPSF1 CPSF2 CPSF6 CROCC CSE1L CSF1 CSMD2 CSNK2A1 CSTA CSTB CTBP1 CTPS1
CTR9 CTSA CUL3 CYBA CYP2U1 DACT1 DAP3 DARS1 DAZAP1 DCD DDB1 DDOST DDR1 DDX1 DDX17 DDX20 DDX21 DDX24 DDX27 DDX3X DDX47 DDX5 DDX51 DENND3 DENND6B
DGAT2L7P DHX15 DHX30 DHX36 DHX57 DHX58 DHX9 DIP2B DIRAS2 DKC1 DLAT DLST DNAAF4 DNAH8 DNAJA1 DNAJB12 DNAJC10 DNAJC13 DOK1 DOK7 DPF2 DPM1 DSC1 DSG1 DSG4
DSP DST DUSP15 DUT DYNC1H1 DYNC1I2 DYNC1LI1 DYNC1LI2 DYNLL1 DYNLRB1 EBNA1BP2 ECPAS EEA1 EEF1A1 EEF1A2 EEF1B2 EEF1D EEF1G EEF2 EFTUD2 EGFR EHHADH EIF2AK2 EIF3A EIF3B
EIF3C EIF3D EIF3E EIF3F EIF3G EIF3H EIF3I EIF3L EIF4A1 EIF4G1 EIF5A EIF6 ELAVL1 ELFN1 ENO1 ENO2 EP400 EPC1 EPPK1 EPRS1 ERBIN ERP44 ESR1 ESR2 ETFA
ETV3 ETV6 EWSR1 EXOSC1 EXOSC10 EXOSC2 EXOSC3 EXOSC4 EXOSC9 EZH2 EZR FAF2 FAM117B FAM120A FANCM FASN FASTKD1 FAU FBL FBXO22 FER FERMT3 FKBP4 FLCN FLG2
FLII FLNA FLNB FLNC FLOT1 FN1 FNIP1 FOSL2 FOXC2 FOXO3 FRMD6 FRMPD4 FTO FTSJ3 FUS FZD10 FZR1 G3BP1 G3BP2 GABARAP GABARAPL2 GABRR1 GAK GANAB GAPDH
GAR1 GARS1 GCN1 GEMIN4 GEMIN5 GFAP GFPT1 GLA GM2A GMPPA GNL3 GOLGA2 GOLGB1 GPC4 GPC6 GPI GPR158 GPRC5A GRSF1 GRWD1 GSK3A GSK3B GSN GSTP1 GTF2I
GTF3C3 GTF3C4 GTPBP4 GUCY2F GYS1 H1-0 H1-1 H1-10 H1-2 H2AC4 H2AZ1 H2AZ2 H2BC13 H2BC14 H2BC21 H3-3A H4C6 HACD3 HADHA HADHB HAT1 HCFC1 HCFC2 HDAC1 HDAC6
HEBP1 HIF1A HIRA HK1 HLA-B HMGB1 HNRNPA0 HNRNPA1 HNRNPA2B1 HNRNPA3 HNRNPAB HNRNPC HNRNPD HNRNPDL HNRNPF HNRNPH1 HNRNPH2 HNRNPH3 HNRNPK HNRNPL HNRNPM HNRNPR HNRNPU HNRNPUL1 HNRNPUL2
HOXA10 HOXB5 HP1BP3 HPCAL1 HPRT1 HRNR HSD17B10 HSD17B4 HSDL2 HSP90AA1 HSP90AA2P HSP90AB1 HSP90B1 HSPA1B HSPA1L HSPA4 HSPA4L HSPA5 HSPA6 HSPA7 HSPA8 HSPA9 HSPB1 HSPD1 HSPE1
HSPH1 HTATSF1 HYOU1 IARS1 IDS IGF2BP1 IGF2BP2 IGF2BP3 IKBKE IL16 IL1B IL25 ILF2 ILF3 IMMT IMPDH2 INSM1 IPO5 IPO7 IQGAP1 IRGQ ITGAL ITGB4 JUN JUP
KALRN KANK2 KARS1 KBTBD6 KCNG3 KCNH2 KEAP1 KHSRP KIAA0319 KIF12 KIF20B KLB KLF10 KMT2A KPNB1 KRT1 KRT10 KRT13 KRT14 KRT15 KRT16 KRT17 KRT18 KRT19 KRT2
KRT24 KRT3 KRT31 KRT33B KRT35 KRT4 KRT5 KRT6A KRT6B KRT6C KRT7 KRT71 KRT73 KRT75 KRT76 KRT77 KRT78 KRT8 KRT80 KRT82 KRT85 KRT9 KTN1 KYAT3 LAMB2
LANCL1 LARP1 LARP4B LARS1 LBX2 LCN12 LGALS1 LGALS3BP LGALS7B LGMN LIMA1 LIMS1 LIN7A LLGL1 LMNA LONP1 LOX LRP1B LRPPRC LRRC15 LSM2 LUC7L2 LUZP1 LYAR LYZ
MAGEB10 MAGI1 MAP1A MAP1B MAP3K1 MAP3K11 MAP3K5 MAP3K7 MAP7D1 MAPK14 MAPK8 MARK1 MARK2 MARK3 MARK4 MARS1 MAST4 MATN4 MATR3 MAX MCCC2 MCF2L2 MCM3 MCM4 MCTP2
MDH2 MDN1 MED12L MED17 MED30 MED4 MELK MET MFHAS1 MIB1 MIDEAS MIF MLEC MOV10 MPP2 MRE11 MRGBP MRPL14 MRPS15 MRPS17 MRPS2 MRPS22 MRPS27 MRPS31 MRPS35
MRPS6 MRTFA MSH6 MTHFD1 MTPN MTREX MTRF1 MUC3A MUC5AC MVP MYBBP1A MYC MYH2 MYH4 MYH9 MYL6 MYLK2 MYO18A MYO1D NAIP NAP1L1 NAP1L4 NAT10 NAV3 NBR1
NCBP1 NCOA3 NCOA7 NCOR1 NCOR2 NEDD4 NEK9 NFIL3 NFKB1 NIP7 NIPSNAP1 NIPSNAP2 NKRF NOC3L NOM1 NOMO2 NONO NOP2 NOS1 NPC1L1 NPM1 NPR1 NPTX2 NQO2 NRDC
NRIP1 NSMAF NSUN2 NUAK1 NUCLEOLIN NUDT1 NUDT16L1 NUDT21 NUMA1 NUP210 NUP88 NUP98 NXF1 OBSCN OPHN1 OTUD4 P4HB PA2G4 PABPC1 PABPC4 PABPC5 PABPN1 PACS1 PADI2 PAICS
PAIP2 PALD1 PCBD1 PCBP1 PCBP2 PCMT1 PDCD6 PDHA2 PDHB PDIA3 PDIA4 PDIA6 PDLIM4 PDPK1 PDS5B PDXK PEBP1 PFDN2 PFKP PFN1 PFN2 PGD PGK1 PHB1 PHB2
PHF20 PHF6 PHGDH PIGK PIM1 PITX2 PKM PKN1 PKN2 PKP1 PLA2G4A PLA2G7 PLEC PLEKHH1 PLOD1 PLOD2 PLOD3 PLRG1 PML POFUT2 POLG POLR1A POLR1C POLR2E POLR3A
POP4 PPA1 PPA2 PPIA PPIP5K2 PPL PPP1CC PPP2CA PPP2R1A PPP2R1B PPP2R2B PPP2R3B PPP3CB PRDX1 PRDX2 PRDX3 PRDX4 PRDX6 PREX2 PRG4 PRH2 PRKAA1 PRKAA2 PRKAB1 PRKAB2
PRKACA PRKAG1 PRKAG2 PRKAR1B PRKCA PRKCD PRKCI PRKCSH PRKCZ PRKDC PRMT1 PRPF19 PRPF38B PRPF4 PRPF6 PRPF8 PRPH PRR11 PRRC2A PSMA2 PSMA3 PSMA4 PSMA6 PSMA7 PSMB1
PSMB4 PSMC1 PSMC2 PSMC3 PSMC4 PSMC5 PSMC6 PSMD1 PSMD11 PSMD12 PSMD13 PSMD2 PSMD3 PSMD4 PSME3 PSPC1 PTBP1 PTCD3 PTK2B PUF60 PURA PWP1 PYGL QARS QPCTL
RAB11FIP5 RAB3GAP2 RACK1 RAD21 RAD50 RAE1 RAG1 RALGAPA1 RAN RANBP2 RANBP6 RANGAP1 RARS1 RBBP4 RBBP7 RBFA RBFOX2 RBM10 RBM14 RBM28 RBM34 RBM39 RBM4B RBMX RBMXL2
RCBTB1 RCN2 RFC1 RFC2 RFC4 RFC5 RFX7 RIMS2 RNMT RO60 RPA1 RPA2 RPA3 RPF2 RPL10 RPL10A RPL10L RPL11 RPL12 RPL13 RPL13A RPL14 RPL15 RPL17 RPL18
RPL18A RPL19 RPL21 RPL22 RPL23 RPL23A RPL24 RPL26 RPL26L1 RPL27 RPL27A RPL28 RPL3 RPL30 RPL31 RPL34 RPL35A RPL36 RPL36AL RPL37A RPL4 RPL5 RPL6 RPL7 RPL7A
RPL7L1 RPL8 RPLP0 RPLP0P6 RPLP1 RPLP2 RPN1 RPN2 RPP30 RPRD2 RPS10 RPS11 RPS12 RPS13 RPS14 RPS15A RPS16 RPS17 RPS18 RPS19 RPS2 RPS20 RPS21 RPS23 RPS24
RPS25 RPS26 RPS27 RPS27L RPS28 RPS29 RPS3 RPS3A RPS4X RPS5 RPS6 RPS6KA1 RPS6KA3 RPS6KA4 RPS6KA6 RPS7 RPS8 RPS9 RPSA RPTN RRBP1 RRM1 RRP1 RRP1B RRS1
RSL1D1 RTCB RTRAF RUNX1 RUNX2 RUVBL1 RUVBL2 S100A8 S100A9 SACK1H SACS SAMD9L SBNO2 SDF4 SDHA SDHB SEC11C SEC23A SEC23B SEC24A SEC24B SEC24C SERBP1 SERPINB12 SERPINB3
SERPINH1 SETX SF1 SF3A1 SF3B1 SF3B2 SF3B3 SF3B4 SFPQ SGO2 SGPL1 SH3RF1 SHANK2 SHE SIK2 SIK3 SIPA1L3 SLC25A10 SLC25A3 SLC25A5 SLC25A6 SLK SMARCA4 SMARCA5 SMARCB1
SMARCC1 SMARCC2 SMC1A SMC2 SMC4 SMC6 SMTN SMYD4 SNRNP200 SNRNP27 SNRNP40 SNRNP70 SNRPA SNRPA1 SNRPB SNRPB2 SNRPC SNRPD1 SNRPD2 SNRPD3 SNRPE SNRPF SNRPG SNX19 SPATA31H1
SPR SPTAN1 SPTBN1 SQOR SQSTM1 SRP14 SRP9 SRPK1 SRRM2 SRSF1 SRSF10 SRSF11 SRSF2 SRSF3 SRSF4 SRSF5 SRSF7 SSB SSBP1 SSR4 SSRP1 ST6GALNAC6 STAU1 STBD1 STIP1
STK10 STK3 STK33 STK4 STRAP STRBP SUB1 SUCLG1 SUCLG2 SURF4 SUZ12 SYK SYNCRIP SYNE1 TAF15 TAF2 TANK TARDBP TARS1 TBC1D15 TBC1D2B TBK1 TBKBP1 TBL2 TCP1
TDG TEFM TENM2 TEX10 TEX2 TFG TGM1 TGM3 THOC2 THOC6 TIA1 TIAL1 TIMM50 TMC1 TMED10 TMED2 TMED9 TMEM131L TMEM160 TMPRSS11A TNFRSF18 TNIK TNK1 TNK2 TNPO1
TNR TNRC6B TNS2 TOP1 TP53BP1 TPH1 TPI1 TPP1 TPR TRA2A TRABD2A TRAK1 TRAP1 TRIM21 TRIM24 TRIM28 TRIM45 TRPM1 TRRAP TSLIG3A TSR1 TSR2 TTBK2 TTN TUBA1B
TUBA1C TUBA4A TUBB TUBB1 TUBB2A TUBB3 TUBB4B TUBB6 TUFM TUT4 TXN U2AF1 U2AF2 U2SURP UBA1 UBA5 UBA52 UBC UBTF UCHL5 ULK3 UNC80 UPF1 UQCRFS1 USP10
USP36 USP48 USP53 UTP14A UTRN VARS1 VCP VIM VSIG8 WBP2 WDFY3 WDR5 WDR62 WDR77 WIPF1 XKRX XPO1 XRCC5 XRCC6 XRN2 XYLT1 YAE1 YAF2 YBEY YBX1
YBX3 YTHDC2 YTHDF2 YWHAE YWHAG YWHAQ YWHAZ ZBTB18 ZBTB40 ZC3H18 ZC3H4 ZC3H7B ZC3HAV1 ZC3HAV1L ZFHX3 ZNF106 ZNF326 ZNF354B ZNF510 ZNF541 ZNF586 ZNF638 ZNF703 ZNF740 ZNHIT3
ZZEF1

Gene list: ARG1
arginase 1. Arginase catalyzes the hydrolysis of arginine to ornithine and urea. At least two isoforms of mammalian arginase exist (types I and II) which differ in their tissue distribution, subcellular localization, immunologic crossreactivity and physiologic function. The type I isoform encoded by this gene, is a cytosolic enzyme and expressed predominantly in the liver as a component of the urea cycle. Inherited deficiency of this enzyme results in argininemia, an autosomal recessive disorder characterized by hyperammonemia. Two transcript variants encoding different isoforms have been found for this gene. [provided by RefSeq, Sep 2011] (NCBI Entrez Gene Database, 383)
Link: http://www.ncbi.nlm.nih.gov/gene/383
